FGR/Fgr
Rattus norvegicus, PTMsigDB

Category: kinase substrate sites curated by PhosphoSitePlus

Substrates and sites (3):
- Aco2 (aconitase 2): Y544; Y665; Y71
- Fgr (FGR proto-oncogene, Src family tyrosine kinase): Y511; Y400
- Sdha (succinate dehydrogenase complex flavoprotein subunit A): Y596; Y535
